Organism: Arabidopsis thaliana
Source: Gene Ontology annotations
Aspect: molecular function
Evidence codes: IEA electronic annotation; ISS sequence or structural similarity

Genes annotated directly (1):
- GBSS1 (UDP-Glycosyltransferase superfamily protein): enables, IEA; ISS

Further genes annotated to more specific terms (5):
AT5G65685 SS1 SS2 SS3 SS4

GO term: alpha-1,4-glucan glucosyltransferase (NDP-glucose donor) activity
Catalysis of the reaction: [(1->4)-alpha-D-glucosyl](n) + an NDP-alpha-D-glucose = [(1->4)-alpha-D-glucosyl](n+1) + a ribonucleoside 5'-diphosphate + H+, where NDP is ADP or UDP.
Identifier: GO:0033840
Parent terms: is a glucosyltransferase activity
Child terms with annotated genes: alpha-1,4-glucan glucosyltransferase (UDP-glucose donor) activity (5); alpha-1,4-glucan glucosyltransferase (ADP-glucose donor) activity (6)
